Gene set: PMC8519939-41525 2021 248 MOESM5 ESM.xlsx-PTEN DN V2 UP-Ensemble Gene ID
Species: Homo sapiens
Database: Enrichr library Rummagene signatures
Study: PMC8519939
Set type: gene sets mined from supplementary tables of open-access papers
Resource: https://rummagene.com/

Labelled up (139):
- TNFRSF10B (TNF receptor superfamily member 10b)
- CUEDC1 (CUE domain containing 1)
- LPAR1 (lysophosphatidic acid receptor 1)
- GPR87 (G protein-coupled receptor 87)
- BIRC3 (baculoviral IAP repeat containing 3)
- LCN2 (lipocalin 2)
- CLPB (ClpB family mitochondrial disaggregase)
- AGPAT4 (1-acylglycerol-3-phosphate O-acyltransferase 4)
- ERN2 (endoplasmic reticulum to nucleus signaling 2)
- ALDH1A2 (aldehyde dehydrogenase 1 family member A2)
- SLITRK3 (SLIT and NTRK like family member 3)
- TMEM127 (transmembrane protein 127)
- ANGPTL4 (angiopoietin like 4)
- BNC2 (basonuclin zinc finger protein 2)
- RHBDF1 (rhomboid 5 homolog 1)
- P2RY2 (purinergic receptor P2Y2)
- ARVCF (ARVCF delta catenin family member)
- ANKMY1 (ankyrin repeat and MYND domain containing 1)
- ANO2 (anoctamin 2)
- OR12D1 (olfactory receptor family 12 subfamily D member 1 (gene/pseudogene))
- DENND2A (DENN domain containing 2A)
- NAV3 (neuron navigator 3)
- AHSP (alpha hemoglobin stabilizing protein)
- SPIB (Spi-B transcription factor)
- MPV17 (mitochondrial inner membrane protein MPV17)
- ZMAT3 (zinc finger matrin-type 3)
- ARL4C (ARF like GTPase 4C)
- IL17A (interleukin 17A)
- MON1B (MON1 vesicular trafficking associated B)
- HTR1B (5-hydroxytryptamine receptor 1B)
- SLCO1B7 (solute carrier organic anion transporter family member 1B7 (putative))
- VAMP5 (vesicle associated membrane protein 5)
- AKR1C4 (aldo-keto reductase family 1 member C4)
- CD86 (CD86 molecule)
- GNA14 (G protein subunit alpha 14)
- ZMAT5 (zinc finger matrin-type 5)
- GLRA2 (glycine receptor alpha 2)
- OR12D2 (olfactory receptor family 12 subfamily D member 2)
- TNFRSF10A (TNF receptor superfamily member 10a)
- HSPB7 (heat shock protein family B (small) member 7)
- IL4R (interleukin 4 receptor)
- SLC1A3 (solute carrier family 1 member 3)
- PLPP3 (phospholipid phosphatase 3)
- GPM6A (glycoprotein M6A)
- ALDH1A3 (aldehyde dehydrogenase 1 family member A3)
- NAALAD2 (N-acetylated alpha-linked acidic dipeptidase 2)
- ATP2B2 (ATPase plasma membrane Ca2+ transporting 2)
- UTRN (utrophin)
- APOL3 (apolipoprotein L3)
- SLCO1B1 (solute carrier organic anion transporter family member 1B1)
- GMIP (GEM interacting protein)
- ANXA3 (annexin A3)
- CEACAM21 (CEA cell adhesion molecule 21)
- APOL1 (apolipoprotein L1)
- JUN (Jun proto-oncogene, AP-1 transcription factor subunit)
- IL7R (interleukin 7 receptor)
- KRT32 (keratin 32)
- CSF1 (colony stimulating factor 1)
- KRT75 (keratin 75)
- RTN1 (reticulon 1)
- AKR1C1 (aldo-keto reductase family 1 member C1)
- CASP5 (caspase 5)
- PCSK7 (proprotein convertase subtilisin/kexin type 7)
- KCNJ3 (potassium inwardly rectifying channel subfamily J member 3)
- SH3BGR (SH3 domain binding glutamate rich protein)
- DEFB126 (defensin beta 126)
- AKR1B15 (aldo-keto reductase family 1 member B15)
- LAMA3 (laminin subunit alpha 3)
- TRIB2 (tribbles pseudokinase 2)
- ST3GAL4 (ST3 beta-galactoside alpha-2,3-sialyltransferase 4)
- GRID2 (glutamate ionotropic receptor delta type subunit 2)
- SECTM1 (secreted and transmembrane 1)
- AKR1C3 (aldo-keto reductase family 1 member C3)
- HSPB8 (heat shock protein family B (small) member 8)
- CHRM4 (cholinergic receptor muscarinic 4)
- LOXL2 (lysyl oxidase like 2)
- KRT15 (keratin 15)
- IL1B (interleukin 1 beta)
- KLK10 (kallikrein related peptidase 10)
- HSPA4L (heat shock protein family A (Hsp70) member 4 like)
- OSGIN1 (oxidative stress induced growth inhibitor 1)
- MYL10 (myosin light chain 10)
- TSHB (thyroid stimulating hormone subunit beta)
- SERPINA5 (serpin family A member 5)
- CHRDL1 (chordin like 1)
- EMP1 (epithelial membrane protein 1)
- COL13A1 (collagen type XIII alpha 1 chain)
- TBX5 (T-box transcription factor 5)
- OVGP1 (oviductal glycoprotein 1)
- BBC3 (BCL2 binding component 3)
- SLCO1B3 (solute carrier organic anion transporter family member 1B3)
- THBS4 (thrombospondin 4)
- LSP1 (lymphocyte specific protein 1)
- G0S2 (G0/G1 switch 2)
- PLAU (plasminogen activator, urokinase)
- TIGAR (TP53 induced glycolysis regulatory phosphatase)
- IL11RA (interleukin 11 receptor subunit alpha)
- APOL2 (apolipoprotein L2)
- RND1 (Rho family GTPase 1)
- CA5B (carbonic anhydrase 5B)
- AKR1B10 (aldo-keto reductase family 1 member B10)
- OTUB2 (OTU deubiquitinase, ubiquitin aldehyde binding 2)
- ARHGEF5 (Rho guanine nucleotide exchange factor 5)
- APOL4 (apolipoprotein L4)
- MC3R (melanocortin 3 receptor)
- SPOCK1 (SPARC (osteonectin), cwcv and kazal like domains proteoglycan 1)
- TNFRSF10D (TNF receptor superfamily member 10d)
- ZNF668 (zinc finger protein 668)
- SPAM1 (sperm adhesion molecule 1)
- CPA4 (carboxypeptidase A4)
- ULK4 (unc-51 like kinase 4)
- PC (pyruvate carboxylase)
- GYS2 (glycogen synthase 2)
- NID2 (nidogen 2)
- SATB1 (SATB homeobox 1)
- CLIP4 (CAP-Gly domain containing linker protein family member 4)
- CEP41 (centrosomal protein 41)
- AKR1C2 (aldo-keto reductase family 1 member C2)
- PTGS2 (prostaglandin-endoperoxide synthase 2)
- CASP4 (caspase 4)
- LIG4 (DNA ligase 4)
- VPS13C (vacuolar protein sorting 13 homolog C)
- EHF (ETS homologous factor)
- LIPG (lipase G, endothelial type)
- CHAC1 (ChaC glutathione specific gamma-glutamylcyclotransferase 1)
- KLHL28 (kelch like family member 28)
- DNAJB5 (DnaJ heat shock protein family (Hsp40) member B5)
- UPK2 (uroplakin 2)
- ARHGDIB (Rho GDP dissociation inhibitor beta)
- SERPINB5 (serpin family B member 5)
- NOL4 (nucleolar protein 4)
- TNFRSF10C (TNF receptor superfamily member 10c)
- SLC66A3 (solute carrier family 66 member 3)
- SAMD4A (sterile alpha motif domain containing 4A)
- CTNNBIP1 (catenin beta interacting protein 1)
- NNAT (neuronatin)
- FYB1 (FYN binding protein 1)
- SLC2A4 (solute carrier family 2 member 4)
- GPR183 (G protein-coupled receptor 183)
